# cranial suture morphogenesis (GO:0060363)

Organism: Homo sapiens
Source: miEAA, GO Annotations indirect mature

microRNAs (76):
hsa-miR-6509-3p hsa-miR-5196-5p hsa-miR-186-5p hsa-miR-3679-5p hsa-miR-32-5p hsa-miR-3195 hsa-miR-6874-3p hsa-miR-329-3p hsa-miR-4293 hsa-miR-361-5p hsa-miR-2392 hsa-miR-466 hsa-miR-7-2-3p hsa-miR-148b-5p hsa-miR-603 hsa-miR-615-5p hsa-miR-497-5p hsa-miR-1294 hsa-miR-6793-3p hsa-miR-3065-5p hsa-miR-6792-3p hsa-miR-206 hsa-miR-2115-3p hsa-miR-3692-3p hsa-miR-16-1-3p
hsa-miR-4277 hsa-miR-503-3p hsa-miR-6787-3p hsa-miR-33b-5p hsa-miR-4742-3p hsa-miR-214-3p hsa-miR-181a-2-3p hsa-miR-6743-3p hsa-miR-548c-3p hsa-miR-4533 hsa-miR-33a-5p hsa-miR-580-3p hsa-miR-3605-5p hsa-miR-6806-3p hsa-miR-7-1-3p hsa-miR-2467-3p hsa-miR-4747-5p hsa-miR-1252-5p hsa-miR-98-3p hsa-miR-4691-5p hsa-miR-3660 hsa-miR-129-5p hsa-miR-106b-5p hsa-miR-33b-3p hsa-miR-3928-5p
hsa-miR-181a-5p hsa-miR-8485 hsa-miR-539-5p hsa-miR-1185-5p hsa-miR-300 hsa-miR-4257 hsa-miR-543 hsa-miR-1-3p hsa-miR-151a-3p hsa-miR-2277-3p hsa-miR-3678-3p hsa-miR-4526 hsa-miR-3941 hsa-miR-6773-3p hsa-miR-210-3p hsa-miR-5003-5p hsa-miR-1193 hsa-miR-4436b-5p hsa-miR-587 hsa-miR-6879-3p hsa-miR-362-3p hsa-miR-381-3p hsa-miR-3686 hsa-miR-15a-3p hsa-miR-4316
hsa-miR-4672
